# CCUGUGC

Organism: Gallus gallus
Source: miEAA, miRBase Seed family mature

microRNAs (1):
- gga-miR-7470-3p
